Organism: Danio rerio
Source: Gene Ontology annotations
Aspect: biological process
Evidence codes: IEA electronic annotation; ISS sequence or structural similarity

Genes annotated directly (2):
- slc30a5 (solute carrier family 30 member 5): involved in, ISS
- slc30a2 (solute carrier family 30 member 2): involved in, IEA

Further genes annotated to more specific terms (2):
- slc30a6 (solute carrier family 30 member 6)
- slc30a7 (solute carrier family 30 member 7)

GO term: zinc ion import into organelle
The directed import of zinc(2+) from the cytosol, across an organelle membrane, into the organelle.
Identifier: GO:0062111
Parent terms: is a zinc ion transmembrane transport
Child terms with annotated genes: zinc ion import into Golgi lumen (3)
